GO term: microtubule sliding
Species: Saccharomyces cerevisiae S288C
Database: Gene Ontology annotations
Description: The movement of one microtubule along another microtubule.
Identifier: GO:0051012
Synonyms: microtubule translocation
Parent terms: is a microtubule-based movement
Aspect: biological process
Evidence codes: IEA electronic annotation

Genes annotated directly (1):
- PAC1 (Pac1p): involved in, IEA
